Organism: Rattus norvegicus
Source: Rat Genome Database disease ontology annotations
Evidence codes: ISO sequence orthology

Genes annotated directly (6):
- Alx4 (ALX homeobox 4): severity, ISO PMID:20140221
- Apc (APC regulator of WNT signaling pathway): ISO from CTD PMID:12810952
- Cdx2 (caudal type homeo box 2): ISO PMID:9052785
- Defa5 (defensin alpha 5): ISO from CTD PMID:15844706
- Septin9 (septin 9): severity, ISO PMID:20140221
- Smo (smoothened, frizzled class receptor): ISO PMID:19427313

Further genes annotated to more specific terms (37):
- Mir155 (microRNA 155)
- Csf1r (colony stimulating factor 1 receptor)
- Plcg1 (phospholipase C, gamma 1)
- Lrg1 (leucine-rich alpha-2-glycoprotein 1)
- Grem1 (gremlin 1, DAN family BMP antagonist)
- Vdr (vitamin D receptor)
- Brca2 (BRCA2, DNA repair associated)
- Bmpr1a (bone morphogenetic protein receptor type 1A)
- Pole (DNA polymerase epsilon, catalytic subunit)
- F5 (coagulation factor V)
- Atm (ATM serine/threonine kinase)
- Cyp26a1 (cytochrome P450, family 26, subfamily a, polypeptide 1)
- Sod2 (superoxide dismutase 2)
- Egfr (epidermal growth factor receptor)
- Ctnna1 (catenin alpha 1)
- Msh3 (mutS homolog 3)
- Stk11 (serine/threonine kinase 11)
- Ihh (Indian hedgehog signaling molecule)
- Pold1 (DNA polymerase delta 1, catalytic subunit)
- Apc<Pirc>
- Abcb1a (ATP binding cassette subfamily B member 1A)
- Nthl1 (nth-like DNA glycosylase 1)
- C3 (complement C3)
- Fmo3 (flavin containing dimethylaniline monoxygenase 3)
- Mutyh (mutY DNA glycosylase)
- Ctnnb1 (catenin beta 1)
- Akt1 (AKT serine/threonine kinase 1)
- Itih4 (inter-alpha-trypsin inhibitor heavy chain 4)
- Hdac2 (histone deacetylase 2)
- Mcc (MCC regulator of WNT signaling pathway)
- Rbm20 (RNA binding motif protein 20)
- Rnf43 (ring finger protein 43)
- Axin2 (axin 2)
- Ptgs2 (prostaglandin-endoperoxide synthase 2)
- Rabl3 (RAB, member of RAS oncogene family-like 3)
- Cd44 (CD44 molecule)
- Brca1 (BRCA1, DNA repair associated)

Disease: Adenomatous Polyps
Benign neoplasms derived from glandular epithelium. (From Stedman, 25th ed)
Identifier: DOID:9001441
Synonyms: Adenomatous Polyp
Parent terms: is a adenoma; is a Polyps
Child terms with annotated genes: familial adenomatous polyposis (36); chromosome 10q23 deletion syndrome (1); Gastric Polyposis (4)
